KEGG_MEDICUS_REFERENCE_PROTEASOMAL_DEGRADATION_OF_HIF_BY_VHL_COMPLEX
Homo sapiens, MSigDB 2026.2.Hs, KEGG MEDICUS pathways

Pathway Definition from KEGG: (VHL+RBX1+ELOC+ELOB+CUL2) -| (HIF1A-OH,EPAS1-OH). Proteasomal degradation of HIF by VHL complex. Pathway ID: N01872. Pathway type: Reference. Pathway class: nt06542 HIF signaling.

Exact source: N01872

Members (7):
- CUL2 (cullin 2)
- ELOB (elongin B)
- ELOC (elongin C)
- EPAS1 (endothelial PAS domain protein 1)
- HIF1A (hypoxia inducible factor 1 subunit alpha)
- RBX1 (ring-box 1)
- VHL (von Hippel-Lindau tumor suppressor)
